GO0001652 granular component
Mus musculus, miEAA, miRWalk GO mature

microRNAs (2):
mmu-miR-31-5p, mmu-miR-9-5p
